Organism: Homo sapiens
Source: CellMarker 2.0
Tissue: Lung
Condition: Lung Cancer

Marker genes (2):
- ACTA2 (actin alpha 2, smooth muscle): review (PMID 35126365)
- MYLK (myosin light chain kinase): review (PMID 35126365)

Cell type: Smooth muscle cell, Lung, Lung Cancer
Cell Ontology: CL:0000192
Papers: Single-Cell RNA Sequencing in Lung Cancer: Revealing Phenotype Shaping of Stromal Cells in the Microenvironment. Frontiers in immunology 2022 (PMID 35126365)
